Batrachocottus nikolskii: curated Gene Ontology annotations
Source: UniProt-GOA
Evidence codes: ISS sequence or structural similarity

membrane (cellular component, GO:0016020)
- rho (Rhodopsin): located in, ISS

photoreceptor disc membrane (cellular component, GO:0097381)
- rho: located in, ISS

plasma membrane (cellular component, GO:0005886)
- rho: located in, ISS

11-cis retinal binding (molecular function, GO:0005502)
- rho: enables, ISS

G protein-coupled photoreceptor activity (molecular function, GO:0008020)
- rho: enables, ISS

G protein-coupled opsin signaling pathway (biological process, GO:0016056)
- rho: involved in, ISS

absorption of visible light (biological process, GO:0016038)
- rho: involved in, ISS

transducin-mediated opsin signaling pathway (biological process, GO:0141190)
- rho: involved in, ISS
